Organism: Homo sapiens
Source: Harmonizome
curated annotations of genes with molecular functions

NAPRT (nicotinate phosphoribosyltransferase activity; Catalysis of the reaction: diphosphate + nicotinate D-ribonucleotide = 5-phospho-alpha-D-ribose 1-diphosphate + H(+) + nicotinate. (Gene Ontology, GO_0004516))
VARS1 (valine-tRNA ligase activity; Catalysis of the reaction: L-valine + ATP + tRNA(Val) = L-valyl-tRNA(Val) + AMP + diphosphate + 2 H(+). (Gene Ontology, GO_0004832))
MOCS1 (GTP 3',8'-cyclase activity)
GGT1, GGT5 (leukotriene-C(4) hydrolase)
CX3CR1 (C-X3-C chemokine receptor activity; Combining with a C-X3-C chemokine and transmitting the signal from one side of the membrane to the other to initiate a change in cell activity. A C-X3-C chemokine has three amino acids between the first two cysteines of the characteristic four-cysteine motif. (Gene Ontology, GO_0016495))
LPCAT3, MBOAT1, MBOAT2 (1-acylglycerophosphoserine O-acyltransferase activity)
GMPR, GMPR2 (GMP reductase activity; Catalysis of the reaction: IMP + NADP(+) + NH(4)(+) = GMP + 2 H(+) + NADPH. (Gene Ontology, GO_0003920))
EDN1, EDN2, EDN3, NMB (bombesin receptor binding; Interacting selectively and non-covalently with a bombesin receptor. (Gene Ontology, GO_0031705))
IL15RA, IL2RB, IL2RG (interleukin-15 receptor activity; Combining with interleukin-15 and transmitting the signal from one side of the membrane to the other to initiate a change in cell activity. (Gene Ontology, GO_0042010))
FCER1A, FCER2, LGALS3 (IgE binding; Interacting selectively and non-covalently with an immunoglobulin of the IgE isotype. (Gene Ontology, GO_0019863))
PPCS (phosphopantothenate--cysteine ligase activity; Catalysis of the reaction: CTP + (R)-4'-phosphopantothenate + L-cysteine = CMP + diphosphate + (R)-4'-phosphopantothenoyl-L-cysteine. Cysteine can be replaced by some of its derivatives. (Gene Ontology, GO_0004632))
SLC6A14, SLC6A15 (branched-chain amino acid:sodium symporter activity)
HAAO (3-hydroxyanthranilate 3,4-dioxygenase activity; Catalysis of the reaction: 3-hydroxyanthranilate + O(2) = cis,cis-2-amino-3-(3-oxoprop-1-enyl)but-2-enedioate + H(+). (Gene Ontology, GO_0000334))
ALAS1, ALAS2 (5-aminolevulinate synthase activity; Catalysis of the reaction: glycine + H(+) + succinyl-CoA = 5-aminolevulinate + CO(2) + CoA. (Gene Ontology, GO_0003870))
CX3CL1 (CXCR1 chemokine receptor binding)
CGAS (cyclic GMP-AMP synthase activity)
AMPD1, AMPD2, AMPD3 (adenosine-phosphate deaminase activity; Catalysis of the reaction: an adenosine-phosphate + H20 = an inosine phosphate + NH3. Catalyzes the deamination of AMP, ADP or ATP. (Gene Ontology, GO_0047623))
MTRR ([methionine synthase] reductase activity; Catalysis of the reaction: [methionine synthase]-cob(II)alamin + NADPH + H+ + S-adenosyl methionine = [methionine synthase]-methylcob(I)alamin + S-adenosylhomocysteine + NADP+. (Gene Ontology, GO_0030586))
ACOT8, BAAT (long-chain acyl-CoA hydrolase activity; Catalysis of the reaction: H2O + a long-chain acyl-CoA = a long-chain carboxylate + CoA. A long chain is a chain of greater than 12 carbons in length. (Gene Ontology, GO_0052816))
NAGK (N-acetylglucosamine kinase activity; Catalysis of the reaction: N-acetyl-D-glucosamine + ATP = N-acetyl-D-glucosamine 6-phosphate + ADP + 2 H(+). (Gene Ontology, GO_0045127))
CCKBR (cholecystokinin receptor binding; Interacting selectively and non-covalently with a cholecystokinin receptor. (Gene Ontology, GO_0031739))
ALDOB (fructose-1-phosphate aldolase activity; Catalysis of the reaction: D-fructose-1-phosphate = dihydroxyacetone phosphate + D-glyceraldehyde. (Gene Ontology, GO_0061609))
MINPP1, PHPT1 (protein histidine phosphatase activity)
AZIN2 (arginine decarboxylase activity)
CRYZ, HSD17B8, QDPR, RNLS (NADH binding; Interacting selectively and non-covalently with the reduced form, NADH, of nicotinamide adenine dinucleotide, a coenzyme involved in many redox and biosynthetic reactions. (Gene Ontology, GO_0070404))
BPNT1 (3'(2'),5'-bisphosphate nucleotidase activity; Catalysis of the reaction: adenosine 3',5'-bisphosphate + H2O = adenosine 5'-phosphate + phosphate. (Gene Ontology, GO_0008441))
STING1 (cyclic-di-GMP binding; Interacting selectively and non-covalently with cyclic-di-GMP, cyclic dimeric guanosine monophosphate. (Gene Ontology, GO_0035438))
SLC45A1, SLC45A2, SLC45A3, SLC45A4 (sucrose:proton symporter activity)
MSRA (peptide-methionine (S)-S-oxide reductase activity; Catalysis of the reactions: peptide-L-methionine + thioredoxin disulfide + H2O = peptide-L-methionine (S)-S-oxide + thioredoxin, and L-methionine + thioredoxin disulfide + H2O = L-methionine (S)-S-oxide + thioredoxin. Can act on oxidized methionine in peptide linkage with specificity for the S enantiomer. Thioredoxin disulfide is the oxidized form of thioredoxin. (Gene Ontology, GO_0008113))
PM20D2 (para-aminobenzoyl-glutamate hydrolase activity)

Collection: GO Molecular Function Annotations 2023
